Proteasome beta-5 (PS beta-5)
Therapeutic Target Database, patented-recorded target

Gene: PSMB5
Synonyms: Proteasome subunit beta type-5; Proteasome subunit X; Proteasome subunit MB1; Proteasome epsilon chain; Proteasome chain 6; Multicatalytic endopeptidase complex epsilon chain; Macropain epsilon chain; MB1; LMPX
Class: Peptidase
EC number: EC 3.4.25.1
Function: Component of the 20S core proteasome complex involved in the proteolytic degradation of most intracellular proteins. This complex plays numerous essential roles within the cell by associating with different regulatory particles. Associated with two 19S regulatory particles, forms the 26S proteasome and thus participates in the ATP-dependent degradation of ubiquitinated proteins. The 26S proteasome plays a key role in the maintenance of protein homeostasis by removing misfolded or damaged proteins that could impair cellular functions, and by removing proteins whose functions are no longer required. Associated with the PA200 or PA28, the 20S proteasome mediates ubiquitin-independent protein degradation. This type of proteolysis is required in several pathways including spermatogenesis (20S-PA200 complex) or generation of a subset of MHC class I-presented antigenic peptides (20S-PA28 complex). Within the 20S core complex, PSMB5 displays a chymotrypsin-like activity.

Drugs by highest clinical status
Patented: Peptide analog 27 (inhibitor); Peptide analog 28 (inhibitor); Peptide analog 34 (inhibitor); Peptide analog 33 (inhibitor); Peptide analog 31 (inhibitor); PMID29865878-Compound-44 (inhibitor); PMID29865878-Compound-43 (inhibitor); Peptide analog 13 (inhibitor); Peptide analog 25 (inhibitor); Peptide analog 11 (inhibitor); Peptide analog 17 (inhibitor); PMID29865878-Compound-8 (inhibitor); Peptide analog 19 (inhibitor); Peptide analog 37 (inhibitor); Peptide analog 38 (inhibitor); Peptide analog 39 (inhibitor); Peptide analog 36 (inhibitor); PMID29865878-Compound-53 (inhibitor); PMID29865878-Compound-55 (inhibitor); PMID29865878-Compound-46 (inhibitor); PMID29865878-Compound-48 (inhibitor); PMID29865878-Compound-51 (inhibitor); PMID29865878-Compound-49 (inhibitor); Peptide analog 41 (inhibitor); Peptide analog 21 (inhibitor); Peptide analog 23 (inhibitor)
Investigative: PMID24946214C3b (inhibitor)
